Organism: Homo sapiens
Source: Enrichr library COMPARTMENTS Curated 2025
Set type: proteins located in a subcellular compartment
Resource: https://compartments.jensenlab.org/Search

Genes (17):
ZW10, CHMP4B, CHMP1B, CHMP7, ZWILCH, CHMP4C, CLASP1, KIF18A, CHMP5, CLASP2, CHMP2A, KNTC1, CHMP2B, RNF103-CHMP3, CHMP6, CHMP1A, CENPE

Gene list: KINETOCHORE MICROTUBULE
